Phenotype: viable vegetative cell population (part 4 of 16)
Species: Schizosaccharomyces pombe
Database: PomBase single-locus phenotype annotations
Description: A cell population phenotype in which cells in the population are viable in the vegetative growth phase of the life cycle.
Identifier: FYPO:0002060
Synonyms: viable cell population during vegetative growth
Parent terms: is a viable cell population
Child terms with annotated genes: slow vegetative cell population growth (453); decreased vegetative cell population growth (2666); normal vegetative cell population growth (1243); normal vegetative cell population growth rate (105)
Further genes annotated only to more specific terms: 364

Genes whose perturbation gives this phenotype, continued:
- tfb2: tfb2delta (deletion, microscopy) PMID:20473289; tfb2delta (deletion, microscopy) PMID:23697806
- rsv2 (DNA-binding transcription factor Rsv2): rsv2delta (deletion, microscopy) PMID:20473289; rsv2delta (deletion, microscopy) PMID:23697806
- SPOM_SPBC405.03C: SPBC405.03cdelta (deletion, microscopy) PMID:20473289; SPBC405.03cdelta (deletion, microscopy) PMID:23697806
- rpl3402: rpl3402delta (deletion, microscopy) PMID:20473289; rpl3402delta (deletion, microscopy) PMID:23697806
- npc2: npc2delta (deletion, microscopy) PMID:20473289; npc2delta (deletion, microscopy) PMID:23697806
- pph3: pph3delta (deletion, microscopy) PMID:20473289; pph3delta (deletion, microscopy) PMID:23697806
- meu6: meu6delta (deletion, microscopy) PMID:20473289; meu6delta (deletion, microscopy) PMID:23697806
- nog2: nog2delta (deletion, microscopy) PMID:20473289; nog2delta (deletion, microscopy) PMID:23697806
- cdt1: cdt1-S360A (amino_acid_mutation, Overexpression, cell growth assay) PMID:11606752
- pre6: pre6delta (deletion, microscopy) PMID:20473289; pre6delta (deletion, microscopy) PMID:23697806
- cgs2: cgs2delta (deletion, microscopy) PMID:20473289; cgs2delta (deletion, microscopy) PMID:23697806
- abo2: abo2delta (deletion, microscopy) PMID:20473289; abo2delta (deletion, microscopy) PMID:23697806
- SPOM_SPAC977.14C: SPAC977.14cdelta (deletion, microscopy) PMID:20473289; SPAC977.14cdelta (deletion, microscopy) PMID:23697806
- SPOM_SPCPB16A4.06C: SPCPB16A4.06cdelta (deletion, microscopy) PMID:20473289; SPCPB16A4.06cdelta (deletion, microscopy) PMID:23697806
- vps33: vps33delta (deletion, microscopy) PMID:20473289; vps33delta (deletion, microscopy) PMID:23697806
- pex13: pex13delta (deletion, microscopy) PMID:20473289; pex13delta (deletion, microscopy) PMID:23697806
- lys2: lys2delta (deletion, microscopy) PMID:20473289; lys2delta (deletion, microscopy) PMID:23697806
- arb2: arb2delta (deletion, microscopy) PMID:20473289; arb2delta (deletion, microscopy) PMID:23697806; arb2delta (deletion, cell growth assay) PMID:16615890
- mug153: mug153delta (deletion, microscopy) PMID:20473289; mug153delta (deletion, microscopy) PMID:23697806
- asp1: asp1-delta1 (partial_amino_acid_deletion, Knockdown, cell growth assay) PMID:10388810; asp1delta (deletion, microscopy) PMID:20473289; asp1delta (deletion, microscopy) PMID:23697806; 1 more
- hxk1: hxk1delta (deletion, microscopy) PMID:20473289; hxk1delta (deletion, microscopy) PMID:23697806
- SPOM_SPAC323.04: SPAC323.04delta (deletion, microscopy) PMID:20473289; SPAC323.04delta (deletion, microscopy) PMID:23697806
- dss4: dss4delta (deletion, microscopy) PMID:20473289; dss4delta (deletion, microscopy) PMID:23697806
- hac1: hac1delta (deletion, microscopy) PMID:20473289; hac1delta (deletion, microscopy) PMID:23697806
- adg1: adg1delta (deletion, microscopy) PMID:20473289; adg1delta (deletion, microscopy) PMID:23697806; adg1delta (deletion, cell growth assay) PMID:27168121
- atp10: atp10delta (deletion, microscopy) PMID:20473289; atp10delta (deletion, microscopy) PMID:23697806
- its8: its8delta (deletion, cell growth assay) PMID:11297516
- mor2: mor2-786 (nucleotide_mutation, Not assayed or wild type, cell growth assay) PMID:23649273
- ayr2: ayr2delta (deletion, microscopy) PMID:20473289; ayr2delta (deletion, microscopy) PMID:23697806
- map2: map2delta (deletion, microscopy) PMID:20473289; map2delta (deletion, microscopy) PMID:23697806
- klp2: klp2delta (deletion, microscopy) PMID:20473289; klp2delta (deletion, microscopy) PMID:23697806; klp2delta (deletion, cell growth assay) PMID:11018050; 1 more
- dad2: hos2-M10 (partial_amino_acid_deletion, Not assayed or wild type, cell growth assay) PMID:11193425; dad2delta (deletion, microscopy) PMID:20473289; dad2delta (deletion, microscopy) PMID:23697806; 2 more
- plb3: plb3delta (deletion, microscopy) PMID:20473289; plb3delta (deletion, microscopy) PMID:23697806
- spg4: spg4delta (deletion, microscopy) PMID:20473289; spg4delta (deletion, microscopy) PMID:23697806
- rev1: rev1delta (deletion, microscopy) PMID:23697806
- his1: his1delta (deletion, microscopy) PMID:20473289; his1delta (deletion, microscopy) PMID:23697806
- kms2: kms2delta (deletion, cell growth assay) PMID:24963130
- pab1: pab1delta (deletion, microscopy) PMID:20473289; pab1delta (deletion, microscopy) PMID:23697806
- SPOM_SPCC285.04: SPCC285.04delta (deletion, microscopy) PMID:20473289; SPCC285.04delta (deletion, microscopy) PMID:23697806
- hfl1: hfl1delta (deletion, microscopy) PMID:20473289; hfl1delta (deletion, microscopy) PMID:23697806
- pan5: pan5delta (deletion, microscopy) PMID:20473289; pan5delta (deletion, microscopy) PMID:23697806
- mcp3: mcp3delta (deletion, microscopy) PMID:20473289; mcp3delta (deletion, microscopy) PMID:23697806; mcp3delta (deletion, cell growth assay) PMID:16615890
- SPOM_SPCC4B3.13: SPCC4B3.13delta (deletion, microscopy) PMID:20473289; SPCC4B3.13delta (deletion, microscopy) PMID:23697806
- SPOM_SPBCPT2R1.02: SPBCPT2R1.02delta (deletion, microscopy) PMID:20473289; SPBCPT2R1.02delta (deletion, microscopy) PMID:23697806
- SPOM_SPCC594.02C: SPCC594.02cdelta (deletion, microscopy) PMID:20473289; SPCC594.02cdelta (deletion, microscopy) PMID:23697806
- mpc2: mpc2delta (deletion, microscopy) PMID:20473289; mpc2delta (deletion, microscopy) PMID:23697806
- pex16: pex16delta (deletion, microscopy) PMID:20473289; pex16delta (deletion, microscopy) PMID:23697806
- top2: top2delta(26-40) (partial_amino_acid_deletion, Not assayed or wild type, cell growth assay) PMID:1332977; top2delta(42-74) (partial_amino_acid_deletion, Not assayed or wild type, cell growth assay) PMID:1332977; top2-1-74/SV (amino_acid_insertion_and_deletion, Not assayed or wild type, cell growth assay) PMID:1332977; 18 more
- ppk38: ppk38delta (deletion, microscopy) PMID:20473289; ppk38delta (deletion, microscopy) PMID:23697806
- gaf1: gaf1delta (deletion, microscopy) PMID:20473289; gaf1delta (deletion, microscopy) PMID:23697806
- SPOM_SPBPB2B2.07C (uncharacterized protein): SPBPB2B2.07cdelta (deletion, microscopy) PMID:20473289; SPBPB2B2.07cdelta (deletion, microscopy) PMID:23697806
- spo7: spo7delta (deletion, microscopy) PMID:20473289; spo7delta (deletion, microscopy) PMID:23697806
- rpl1802: rpl1802delta (deletion, microscopy) PMID:20473289; rpl1802delta (deletion, microscopy) PMID:23697806
- SPOM_SPAC15A10.06 (CPA1 sodium ion/proton antiporter): nhx1delta (deletion, microscopy) PMID:20473289; nhx1delta (deletion, microscopy) PMID:23697806
- SPOM_SPCC126.08C: SPCC126.08cdelta (deletion, microscopy) PMID:20473289; SPCC126.08cdelta (deletion, microscopy) PMID:23697806
- tma22: tma22delta (deletion, microscopy) PMID:20473289; tma22delta (deletion, microscopy) PMID:23697806
- coa4: coa4delta (deletion, microscopy) PMID:20473289; coa4delta (deletion, microscopy) PMID:23697806
- tyw3: tyw3delta (deletion, microscopy) PMID:20473289; tyw3delta (deletion, microscopy) PMID:23697806
- set5: set5delta (deletion, microscopy) PMID:20473289; set5delta (deletion, microscopy) PMID:23697806
- svf2: svf2delta (deletion, microscopy) PMID:20473289; svf2delta (deletion, microscopy) PMID:23697806
- met26: met26delta (deletion, cell growth assay) PMID:20519959; met26delta (deletion, cell growth assay) PMID:27168121
- mug116: mug116delta (deletion, microscopy) PMID:20473289; mug116delta (deletion, microscopy) PMID:23697806
- SPOM_SPCC18.02: SPCC18.02delta (deletion, microscopy) PMID:20473289; SPCC18.02delta (deletion, microscopy) PMID:23697806
- rpl3202: rpl3202delta (deletion, microscopy) PMID:20473289; rpl3202delta (deletion, microscopy) PMID:23697806
- ubi2: ubi2delta (deletion, microscopy) PMID:20473289; ubi2delta (deletion, microscopy) PMID:23697806
- vps16 (HOPS complex subunit Vps16): vps16delta (deletion, microscopy) PMID:20473289; vps16delta (deletion, microscopy) PMID:23697806
- meu25: meu25delta (deletion, microscopy) PMID:20473289; meu25delta (deletion, microscopy) PMID:23697806
- rpl801: rpl801delta (deletion, microscopy) PMID:20473289; rpl801delta (deletion, microscopy) PMID:23697806
- yip5: yip5delta (deletion, microscopy) PMID:20473289; yip5delta (deletion, microscopy) PMID:23697806; yip5delta (deletion, cell growth assay) PMID:16615890
- hom6: hom6delta (deletion, microscopy) PMID:20473289; hom6delta (deletion, microscopy) PMID:23697806
- pus4: pus4delta (deletion, microscopy) PMID:20473289; pus4delta (deletion, microscopy) PMID:23697806
- SPOM_SPAC9E9.04: SPAC9E9.04delta (deletion, microscopy) PMID:23697806
- SPOM_SPBPB2B2.16C (MFS family membrane transporter): SPBPB2B2.16cdelta (deletion, microscopy) PMID:20473289; SPBPB2B2.16cdelta (deletion, microscopy) PMID:23697806
- ltv1: ltv1delta (deletion, microscopy) PMID:20473289; ltv1delta (deletion, microscopy) PMID:23697806
- SPOM_SPBC3E7.11C (DNAJ domain-containing protein type Caj1/Djp1): SPBC3E7.11cdelta (deletion, microscopy) PMID:20473289; SPBC3E7.11cdelta (deletion, microscopy) PMID:23697806
- SPOM_SPBC1271.07C: SPBC1271.07cdelta (deletion, microscopy) PMID:20473289; SPBC1271.07cdelta (deletion, microscopy) PMID:23697806; SPBC1271.07cdelta (deletion, cell growth assay) PMID:12618370
- mug72: mug72delta (deletion, microscopy) PMID:20473289; mug72delta (deletion, microscopy) PMID:23697806
- SPOM_SPAC11D3.17: SPAC11D3.17delta (deletion, microscopy) PMID:20473289; SPAC11D3.17delta (deletion, microscopy) PMID:23697806
- rpl1201: rpl1201delta (deletion, microscopy) PMID:20473289; rpl1201delta (deletion, microscopy) PMID:23697806
- rrp17: rrp17delta (deletion, microscopy) PMID:20473289; rrp17delta (deletion, microscopy) PMID:23697806
- mug162: mug162delta (deletion, microscopy) PMID:20473289; mug162delta (deletion, microscopy) PMID:23697806
- sti1: sti1delta (deletion, microscopy) PMID:20473289; sti1delta (deletion, microscopy) PMID:23697806; sti1delta (deletion, cell growth assay) PMID:27168121
- rpl1101: rpl1101delta (deletion, microscopy) PMID:20473289; rpl1101delta (deletion, microscopy) PMID:23697806
- SPOM_SPCC613.08: SPCC613.08delta (deletion, microscopy) PMID:20473289; SPCC613.08delta (deletion, microscopy) PMID:23697806
- meu1: meu1delta (deletion, microscopy) PMID:23697806; meu1delta (deletion, cell growth assay) PMID:16615890
- mks1: mks1delta (deletion, microscopy) PMID:20473289; mks1delta (deletion, microscopy) PMID:23697806
- ssb3: ssb3delta (deletion, microscopy) PMID:20473289; ssb3delta (deletion, microscopy) PMID:23697806
- knd1: knd1delta (deletion, microscopy) PMID:20473289; knd1delta (deletion, microscopy) PMID:23697806
- pdt1: pdt1delta (deletion, microscopy) PMID:20473289; pdt1delta (deletion, microscopy) PMID:23697806
- mug103: mug103delta (deletion, microscopy) PMID:20473289; mug103delta (deletion, microscopy) PMID:23697806
- SPOM_SPBC1271.08C: SPBC1271.08cdelta (deletion, microscopy) PMID:20473289; SPBC1271.08cdelta (deletion, microscopy) PMID:23697806; SPBC1271.08cdelta (deletion, cell growth assay) PMID:12618370
- SPOM_SPCC11E10.09C: SPCC11E10.09cdelta (deletion, microscopy) PMID:20473289; SPCC11E10.09cdelta (deletion, microscopy) PMID:23697806
- atp20: atp20delta (deletion, microscopy) PMID:20473289; atp20delta (deletion, microscopy) PMID:23697806
- duo1: duo1delta (deletion, microscopy) PMID:20473289; duo1delta (deletion, microscopy) PMID:23697806; duo1delta (deletion, cell growth assay) PMID:16079915
- vas2: vas2delta (deletion, microscopy) PMID:20473289; vas2delta (deletion, microscopy) PMID:23697806
- SPOM_SPCC757.04 (transcription factor): SPCC757.04delta (deletion, microscopy) PMID:20473289; SPCC757.04delta (deletion, microscopy) PMID:23697806
- mamRNA: mamRNAdelta (deletion, cell growth assay) PMID:33536434
- SPOM_SPAC513.07: SPAC513.07delta (deletion, microscopy) PMID:20473289; SPAC513.07delta (deletion, microscopy) PMID:23697806
- mde3 (serine/threonine protein kinase Mde3): mde3delta (deletion, microscopy) PMID:20473289; mde3delta (deletion, microscopy) PMID:23697806
- rbd2: rbd2delta (deletion, microscopy) PMID:20473289; rbd2delta (deletion, microscopy) PMID:23697806
- mso1: mso1delta (deletion, microscopy) PMID:20473289; mso1delta (deletion, microscopy) PMID:23697806
- cbh2: cbh2delta (deletion, microscopy) PMID:20473289; cbh2delta (deletion, microscopy) PMID:23697806
- xlf1: xlf1delta (deletion, microscopy) PMID:20473289; xlf1delta (deletion, microscopy) PMID:23697806; xlf1delta (deletion, cell growth assay) PMID:17038309
- gmh2: gmh2delta (deletion, microscopy) PMID:20473289; gmh2delta (deletion, microscopy) PMID:23697806
- SPOM_SPCP20C8.01C: SPCP20C8.01cdelta (deletion, microscopy) PMID:20473289; SPCP20C8.01cdelta (deletion, microscopy) PMID:23697806
- SPOM_SPAC750.02C: SPAC750.02cdelta (deletion, microscopy) PMID:20473289; SPAC750.02cdelta (deletion, microscopy) PMID:23697806
- rho4: rho4delta (deletion, microscopy) PMID:20473289; rho4delta (deletion, microscopy) PMID:23697806
- scd1 (RhoGEF Scd1): ral1- (unknown, Not assayed or wild type, cell growth assay) PMID:8187760; scd1delta (deletion, microscopy) PMID:20473289; scd1delta (deletion, microscopy) PMID:23697806
- cdc25: cdc25-9A (amino_acid_mutation, Not assayed or wild type, cell growth assay) PMID:26575035; cdc25-M51 (unknown, Not assayed or wild type, cell growth assay) PMID:7217015; cdc25-22 (amino_acid_mutation, Not assayed or wild type, cell growth assay) PMID:9136929; 1 more
- isp7: isp7delta (deletion, microscopy) PMID:20473289; isp7delta (deletion, microscopy) PMID:23697806; isp7delta (deletion, cell growth assay) PMID:7954893
- gma12: gma12delta (deletion, microscopy) PMID:20473289; gma12delta (deletion, microscopy) PMID:23697806; gma12::ura4+ (disruption, Not assayed or wild type, cell growth assay) PMID:7522655
- SPOM_SPBC365.04C: nop6delta (deletion, microscopy) PMID:20473289; nop6delta (deletion, microscopy) PMID:23697806
- SPOM_SPBP23A10.11C: SPBP23A10.11cdelta (deletion, cell growth assay) PMID:20519959; SPBP23A10.11cdelta (deletion, cell growth assay) PMID:27168121
- gsk3: gsk3delta (deletion, microscopy) PMID:20473289; gsk3delta (deletion, microscopy) PMID:23697806; gsk3delta (deletion, cell growth assay) PMID:8524294
- atp2: atp2delta (deletion, microscopy) PMID:20473289; atp2delta (deletion, microscopy) PMID:23697806
- ppa2: ppa2delta (deletion, microscopy) PMID:20473289; ppa2delta (deletion, microscopy) PMID:23697806
- wtf13: wtf13delta (deletion, microscopy) PMID:20473289; wtf13delta (deletion, microscopy) PMID:23697806; wtf13delta (deletion, cell growth assay) PMID:16615890
- dia4: dia4delta (deletion, microscopy) PMID:20473289
- mme1: mme1delta (deletion, microscopy) PMID:20473289; mme1delta (deletion, microscopy) PMID:23697806
- map1: map1delta (deletion, microscopy) PMID:20473289; map1delta (deletion, microscopy) PMID:23697806
- rps2502 (40S ribosomal protein eS25): rps2502delta (deletion, microscopy) PMID:20473289; rps2502delta (deletion, microscopy) PMID:23697806
- shm2: shm2delta (deletion, microscopy) PMID:20473289; shm2delta (deletion, microscopy) PMID:23697806
- inh1: inh1delta (deletion, microscopy) PMID:20473289; inh1delta (deletion, microscopy) PMID:23697806
- cnp3 (centromere protein): cnp3delta (deletion, microscopy) PMID:20473289; cnp3delta (deletion, microscopy) PMID:23697806
- rps2201: rps2201delta (deletion, microscopy) PMID:20473289; rps2201delta (deletion, microscopy) PMID:23697806
- moa1: moa1delta (deletion, microscopy) PMID:20473289; moa1delta (deletion, microscopy) PMID:23697806
- rex3: rex3delta (deletion, microscopy) PMID:20473289; rex3delta (deletion, microscopy) PMID:23697806
- SPOM_SPAC30C2.08: SPAC30C2.08delta (deletion, microscopy) PMID:20473289; SPAC30C2.08delta (deletion, microscopy) PMID:23697806
- gms1 (Golgi UDP-galactose transmembrane transporter Gms1): gms1delta (deletion, microscopy) PMID:20473289; gms1delta (deletion, microscopy) PMID:23697806
- SPOM_SPCC794.15: SPCC794.15delta (deletion, microscopy) PMID:20473289; SPCC794.15delta (deletion, microscopy) PMID:23697806
- nap1: nap1delta (deletion, microscopy) PMID:20473289; nap1delta (deletion, microscopy) PMID:23697806; nap1delta (deletion, cell growth assay) PMID:18474252
- tad1: tad1delta (deletion, microscopy) PMID:20473289; tad1delta (deletion, microscopy) PMID:23697806
- pog1: pog1delta (deletion, microscopy) PMID:20473289; pog1delta (deletion, microscopy) PMID:23697806
- SPOM_SPAC1327.01C: SPAC1327.01cdelta (deletion, microscopy) PMID:20473289; SPAC1327.01cdelta (deletion, microscopy) PMID:23697806
- arp3: arp3-c1 (amino_acid_mutation, Not assayed or wild type, cell growth assay) PMID:8978671
- hrp3: hrp3delta (deletion, microscopy) PMID:20473289; hrp3delta (deletion, microscopy) PMID:23697806
- mfs3: mfs3delta (deletion, microscopy) PMID:20473289; mfs3delta (deletion, microscopy) PMID:23697806
- psd2: psd2delta (deletion, microscopy) PMID:20473289; psd2delta (deletion, microscopy) PMID:23697806
- dus2: dus2delta (deletion, microscopy) PMID:20473289; dus2delta (deletion, microscopy) PMID:23697806
- ura1: ura1-61 (partial_amino_acid_deletion, microscopy) PMID:11864600; ura1-171 (nucleotide_mutation, Not assayed or wild type, cell growth assay) PMID:9301025; ura1delta (deletion, microscopy) PMID:20473289; 1 more
- SPOM_SPAC683.02C: SPAC683.02cdelta (deletion, microscopy) PMID:20473289; SPAC683.02cdelta (deletion, microscopy) PMID:23697806
- spg1: sid3-SC1 (unknown, Not assayed or wild type, cell growth assay) PMID:9649519; sid3-SB5 (unknown, Not assayed or wild type, cell growth assay) PMID:9649519; sid3-252 (unknown, Not assayed or wild type, cell growth assay) PMID:9649519; 6 more
- pim1: pim1-46 (unknown, Not assayed or wild type, cell growth assay) PMID:7987414
- hst2: hst2delta (deletion, microscopy) PMID:20473289; hst2delta (deletion, microscopy) PMID:23697806
- msa1: msa1delta (deletion, microscopy) PMID:20473289; msa1delta (deletion, microscopy) PMID:23697806
- ctr6: ctr6delta (deletion, microscopy) PMID:20473289; ctr6delta (deletion, microscopy) PMID:23697806
- stc1: stc1delta (deletion, microscopy) PMID:20473289; stc1delta (deletion, microscopy) PMID:23697806
- pku80: pku80delta (deletion, microscopy) PMID:20473289; pku80delta (deletion, microscopy) PMID:23697806
- asn1: asn1delta (deletion, cell growth assay) PMID:20519959
- iec3: iec3delta (deletion, microscopy) PMID:20473289; iec3delta (deletion, microscopy) PMID:23697806
- dus3: dus3delta (deletion, microscopy) PMID:20473289; dus3delta (deletion, microscopy) PMID:23697806
- SPOM_SPBC16G5.07C: sto1delta (deletion, microscopy) PMID:20473289; sto1delta (deletion, microscopy) PMID:23697806; sto1delta (deletion, cell growth assay) PMID:12618370
- SPOM_SPAC977.12: SPAC977.12delta (deletion, microscopy) PMID:20473289; SPAC977.12delta (deletion, microscopy) PMID:23697806
- ser2: ser2delta (deletion, microscopy) PMID:20473289; ser2delta (deletion, microscopy) PMID:23697806
- per1: per1delta (deletion, microscopy) PMID:20473289; per1delta (deletion, microscopy) PMID:23697806
- cox24: cox24delta (deletion, microscopy) PMID:20473289; cox24delta (deletion, microscopy) PMID:23697806
- SPOM_SPBC21.03C: SPBC21.03cdelta (deletion, microscopy) PMID:20473289; SPBC21.03cdelta (deletion, microscopy) PMID:23697806
- uap1: uap1delta (deletion, microscopy) PMID:20473289; uap1delta (deletion, microscopy) PMID:23697806
- SPOM_SPCPB1C11.02: SPCPB1C11.02delta (deletion, microscopy) PMID:20473289; SPCPB1C11.02delta (deletion, microscopy) PMID:23697806
- cho1: cho1delta (deletion, microscopy) PMID:20473289; cho1delta (deletion, microscopy) PMID:23697806; cho1delta (deletion, cell growth assay) PMID:9755189
- SPOM_SPBC409.08 (spermine family transporter): SPBC409.08delta (deletion, microscopy) PMID:20473289; SPBC409.08delta (deletion, microscopy) PMID:23697806
- zuo1: zuo1delta (deletion, microscopy) PMID:20473289; zuo1delta (deletion, cell growth assay) PMID:20519959; zuo1delta (deletion, microscopy) PMID:23697806
- arg41: arg41delta (deletion, microscopy) PMID:20473289; arg41delta (deletion, microscopy) PMID:23697806
- sks2: sks2delta (deletion, microscopy) PMID:20473289; sks2delta (deletion, microscopy) PMID:23697806
- oca8: oca8delta (deletion, microscopy) PMID:20473289; oca8delta (deletion, microscopy) PMID:23697806
- msd1: msd1delta (deletion, microscopy) PMID:20473289; msd1delta (deletion, microscopy) PMID:23697806; msd1delta (deletion, cell growth assay) PMID:17486116
- mad1: mad1delta (deletion, microscopy) PMID:20473289; mad1delta (deletion, microscopy) PMID:23697806
- oar2: oar2delta (deletion, microscopy) PMID:20473289; oar2delta (deletion, microscopy) PMID:23697806
- rbd1: rbd1delta (deletion, microscopy) PMID:20473289; rbd1delta (deletion, microscopy) PMID:23697806
- rps601: rps601delta (deletion, microscopy) PMID:20473289; rps601delta (deletion, microscopy) PMID:23697806
- pby1 (tubulin-tyrosine ligase): pby1delta (deletion, microscopy) PMID:20473289; pby1delta (deletion, microscopy) PMID:23697806
- slr1 (RNA-binding protein): slr1delta (deletion, microscopy) PMID:20473289; slr1delta (deletion, microscopy) PMID:23697806
- ecm33: ecm33delta (deletion, microscopy) PMID:20473289; ecm33delta (deletion, microscopy) PMID:23697806; ecm33delta (deletion, cell growth assay) PMID:22848669
- mtl16: mtl16delta (deletion, microscopy) PMID:20473289; mtl16delta (deletion, microscopy) PMID:23697806
- SPOM_SPAC23D3.13C: mon2delta (deletion, microscopy) PMID:20473289; mon2delta (deletion, microscopy) PMID:23697806
- sec67: sec67delta (deletion, microscopy) PMID:20473289; sec67delta (deletion, microscopy) PMID:23697806
- php2: php2delta (deletion, microscopy) PMID:20473289; php2delta (deletion, microscopy) PMID:23697806; php2delta (deletion, cell growth assay) PMID:1899284
- SPOM_SPAC922.03: SPAC922.03delta (deletion, microscopy) PMID:20473289; SPAC922.03delta (deletion, microscopy) PMID:23697806
- irc3: irc3delta (deletion, microscopy) PMID:20473289; irc3delta (deletion, microscopy) PMID:23697806
- tsn1 (translin): tsn1delta (deletion, microscopy) PMID:20473289; tsn1delta (deletion, microscopy) PMID:23697806; tsn1delta (deletion, cell growth assay) PMID:12618370; 1 more
- SPOM_SPCC5E4.10C: saf6delta (deletion, microscopy) PMID:20473289; saf6delta (deletion, microscopy) PMID:23697806
- mrpl50: mrpl50delta (deletion, microscopy) PMID:20473289; mrpl50delta (deletion, microscopy) PMID:23697806
- bsu1: bsu1delta (deletion, microscopy) PMID:20473289; bsu1delta (deletion, microscopy) PMID:23697806
- toe3: toe3delta (deletion, microscopy) PMID:20473289; toe3delta (deletion, microscopy) PMID:23697806
- SPOM_SPAC2C4.08: SPAC2C4.08delta (deletion, microscopy) PMID:20473289; SPAC2C4.08delta (deletion, microscopy) PMID:23697806
- pof7: pof7delta (deletion, microscopy) PMID:20473289; pof7delta (deletion, microscopy) PMID:23697806
- vps901: vps901delta (deletion, microscopy) PMID:20473289; vps901delta (deletion, microscopy) PMID:23697806
- chp2: chp2delta (deletion, microscopy) PMID:20473289; chp2delta (deletion, microscopy) PMID:23697806; chp2delta (deletion, cell growth assay) PMID:27168121
- ltc1: ltc1delta (deletion, microscopy) PMID:20473289; ltc1delta (deletion, microscopy) PMID:23697806
- rps27: rps27delta (deletion, microscopy) PMID:20473289; rps27delta (deletion, microscopy) PMID:23697806
- oga1 (protein stm1): oga1delta (deletion, microscopy) PMID:20473289; oga1delta (deletion, microscopy) PMID:23697806
- sap18: sap18delta (deletion, microscopy) PMID:20473289; sap18delta (deletion, microscopy) PMID:23697806
- sgf11: sgf11delta (deletion, microscopy) PMID:20473289; sgf11delta (deletion, microscopy) PMID:23697806; sgf11delta (deletion, cell growth assay) PMID:21642955
- spt8: spt8delta (deletion, microscopy) PMID:20473289; spt8delta (deletion, microscopy) PMID:23697806; spt8delta (deletion, cell growth assay) PMID:21642955
- vps68: vps68delta (deletion, microscopy) PMID:20473289; vps68delta (deletion, microscopy) PMID:23697806
- atf31: atf31delta (deletion, microscopy) PMID:20473289; atf31delta (deletion, microscopy) PMID:23697806; atf31delta (deletion, cell growth assay) PMID:12618370
- ubp16: ubp16delta (deletion, microscopy) PMID:20473289; ubp16delta (deletion, microscopy) PMID:23697806
- rmr1: rmr1delta (deletion, microscopy) PMID:20473289; rmr1delta (deletion, microscopy) PMID:23697806
- afg1: afg1delta (deletion, microscopy) PMID:20473289; afg1delta (deletion, microscopy) PMID:23697806
- npr2: npr2delta (deletion, microscopy) PMID:20473289; npr2delta (deletion, microscopy) PMID:23697806
- msh3: msh3delta (deletion, microscopy) PMID:20473289; msh3delta (deletion, microscopy) PMID:23697806
- cfh4: cfh4delta (deletion, microscopy) PMID:20473289; cfh4delta (deletion, microscopy) PMID:23697806
- dad1: dad1delta (deletion, microscopy) PMID:20473289; dad1delta (deletion, microscopy) PMID:23697806; dad1delta (deletion, cell growth assay) PMID:16079915
- rax2: rax2delta (deletion, microscopy) PMID:20473289; rax2delta (deletion, microscopy) PMID:23697806
- png2: png2delta (deletion, microscopy) PMID:20473289; png2delta (deletion, microscopy) PMID:23697806
- der1: der1delta (deletion, microscopy) PMID:20473289; der1delta (deletion, microscopy) PMID:23697806
- htd2 (3-hydroxyacyl-ACP dehydratase Htd2): htd2delta (deletion, microscopy) PMID:20473289; htd2delta (deletion, microscopy) PMID:23697806
- trm732: trm732delta (deletion, microscopy) PMID:20473289; trm732delta (deletion, microscopy) PMID:23697806
- rga3: rga3delta (deletion, microscopy) PMID:20473289; rga3delta (deletion, microscopy) PMID:23697806; rga3delta (deletion, cell growth assay) PMID:11737264
- osh3: osh3delta (deletion, microscopy) PMID:20473289; osh3delta (deletion, microscopy) PMID:23697806
- ser3: ser3delta (deletion, microscopy) PMID:20473289; ser3delta (deletion, microscopy) PMID:23697806
- the4: the4delta (deletion, microscopy) PMID:20473289; the4delta (deletion, microscopy) PMID:23697806
- spe2: spe2delta (deletion, microscopy) PMID:20473289; spe2delta (deletion, microscopy) PMID:23697806
- wtf19: wtf19delta (deletion, microscopy) PMID:20473289; wtf19delta (deletion, microscopy) PMID:23697806
- ftm4: ftm4delta (deletion, microscopy) PMID:20473289; ftm4delta (deletion, microscopy) PMID:23697806
- coq11: coq11delta (deletion, microscopy) PMID:20473289; coq11delta (deletion, microscopy) PMID:23697806
- SPOM_SPBC530.02: SPBC530.02delta (deletion, microscopy) PMID:20473289; SPBC530.02delta (deletion, microscopy) PMID:23697806
- SPOM_SPCC1840.07C: SPCC1840.07cdelta (deletion, microscopy) PMID:20473289; SPCC1840.07cdelta (deletion, microscopy) PMID:23697806
- sls1: sls1delta (deletion, microscopy) PMID:20473289; sls1delta (deletion, microscopy) PMID:23697806
- pac1: pac1-A342T (amino_acid_mutation, Not assayed or wild type, cell growth assay) PMID:2406130
- SPOM_SPAC16A10.01: SPAC16A10.01delta (deletion, microscopy) PMID:20473289; SPAC16A10.01delta (deletion, microscopy) PMID:23697806
- atf1: atf1delta (deletion, microscopy) PMID:20473289; atf1delta (deletion, microscopy) PMID:23697806; atf1delta (deletion, cell growth assay) PMID:8557039
- meu7: meu7delta (deletion, microscopy) PMID:20473289; meu7delta (deletion, microscopy) PMID:23697806; meu7delta (deletion, cell growth assay) PMID:16751704
- cph2: cph2delta (deletion, microscopy) PMID:20473289; cph2delta (deletion, microscopy) PMID:23697806
- ubc14: ubc14delta (deletion, microscopy) PMID:20473289; ubc14delta (deletion, microscopy) PMID:23697806
- ftm5: ftm5delta (deletion, microscopy) PMID:20473289; ftm5delta (deletion, microscopy) PMID:23697806
- ifa38: ifa38delta (deletion, microscopy) PMID:20473289; ifa38delta (deletion, microscopy) PMID:23697806
- btf3: btf3delta (deletion, microscopy) PMID:20473289; btf3delta (deletion, microscopy) PMID:23697806; btf3delta (deletion, cell growth assay) PMID:17211518
- rpl2802: rpl2802delta (deletion, microscopy) PMID:20473289; rpl2802delta (deletion, microscopy) PMID:23697806
- SPOM_SPCC191.05C: SPCC191.05cdelta (deletion, microscopy) PMID:20473289; SPCC191.05cdelta (deletion, microscopy) PMID:23697806
- set1: set1delta (deletion, microscopy) PMID:20473289; set1delta (deletion, microscopy) PMID:23697806; set1::Kan (disruption, Null, cell growth assay) PMID:12589755
- tpi1: tpi1delta (deletion, microscopy) PMID:20473289; tpi1delta (deletion, microscopy) PMID:23697806
- uge1: uge1delta (deletion, microscopy) PMID:20473289; uge1delta (deletion, microscopy) PMID:23697806
- cdc73: cdc73delta (deletion, microscopy) PMID:20473289; cdc73delta (deletion, microscopy) PMID:23697806
- cox13: cox13delta (deletion, microscopy) PMID:20473289; cox13delta (deletion, microscopy) PMID:23697806
- scs22: scs22delta (deletion, microscopy) PMID:20473289; scs22delta (deletion, microscopy) PMID:23697806
- mrh5: mrh5delta (deletion, microscopy) PMID:20473289; mrh5delta (deletion, microscopy) PMID:23697806
- snu23: snu23delta (deletion, microscopy) PMID:20473289; snu23delta (deletion, microscopy) PMID:23697806
- rpb1: rpb1-CTD-T4A(r5-r29) (amino_acid_mutation, Not assayed or wild type, cell growth assay) PMID:30282034
- cfr1: cfr1delta (deletion, microscopy) PMID:20473289; cfr1delta (deletion, microscopy) PMID:23697806
- SPOM_SPBC365.16: SPBC365.16delta (deletion, microscopy) PMID:20473289; SPBC365.16delta (deletion, microscopy) PMID:23697806
- rnh201 (ribonuclease H2 complex subunit Rnh201): rnh201delta (deletion, microscopy) PMID:20473289; rnh201delta (deletion, microscopy) PMID:23697806
